Gene list: GOBP_REGULATION_OF_ACTION_POTENTIAL_FIRING_RATE
Species: Mus musculus
Database: MSigDB 2026.2.Mm, GO biological process
Description: regulation of action potential firing rate
Exact source: GO:0099605

Members (6):
Kcnc2, Kcnk15, Kcnk3, Kcnk9, Slc9a3, Trpc4
